zp4
Homo sapiens, Harmonizome dataset GeneRIF Biological Term Annotations

zona pellucida glycoprotein 4. The zona pellucida is an extracellular matrix that surrounds the oocyte and early embryo. It is composed primarily of three or four glycoproteins with various functions during fertilization and preimplantation development. The nascent protein contains a N-terminal signal peptide sequence, a conserved ZP domain, a consensus furin cleavage site, and a C-terminal transmembrane domain. It is hypothesized that furin cleavage results in release of the mature protein from the plasma membrane for subsequent incorporation into the zona pellucida matrix. However, the requirement for furin cleavage in this process remains controversial based on mouse studies. Previously, this gene has been referred to as ZP1 or ZPB and thought to have similar functions as mouse Zp1. However, a human gene with higher similarity and chromosomal synteny to mouse Zp1 has been assigned the symbol ZP1 and this gene has been assigned the symbol ZP4. [provided by RefSeq, Jul 2008] (NCBI Entrez Gene Database, 57829)

Set type: biological term
Association: gene-biological term associations from literature-supported statements describing functions of genes
Measurement: association by literature curation

Genes (2):
- ZP3 (zona pellucida glycoprotein 3)
- ZP4 (zona pellucida glycoprotein 4)
